Organism: Mus musculus
Source: Gene Ontology annotations
Aspect: biological process
Further genes annotated only to more specific terms: 526
Evidence codes: IEA electronic annotation; IMP mutant phenotype; ISO sequence orthology; ISS sequence or structural similarity

Genes annotated directly (16):
- Slc7a11 (solute carrier family 7 (cationic amino acid transporter, y+ system), member 11): acts upstream of or within, IMP PMID:16037214
- Snap91 (synaptosomal-associated protein 91): involved in, ISO
- Egf (epidermal growth factor): acts upstream of or within, ISO PMID:19723622
- Exoc4 (exocyst complex component 4): involved in, ISO
- Hm629797 (cDNA sequence HM629797): acts upstream of or within, IMP PMID:22665494
- Rab8a (RAB8A, member RAS oncogene family): involved in, ISO; IEA
- Dnaja1 (DnaJ heat shock protein family (Hsp40) member A1): involved in, ISS; IEA; ISO
- Selenok (selenoprotein K): acts upstream of or within, IMP PMID:23444136
- Snx3 (sorting nexin 3): involved in, IEA
- Snx12 (sorting nexin 12): involved in, IEA
- Umod (uromodulin): acts upstream of or within, IMP PMID:29145399; IMP PMID:29357410
- Picalm (phosphatidylinositol binding clathrin assembly protein): involved in, ISO
- Gapvd1 (GTPase activating protein and VPS9 domains 1): involved in, IMP PMID:17189207; IEA; ISO
- Fndc1 (fibronectin type III domain containing 1): acts upstream of or within, ISO PMID:19723622
- Rab11a (RAB11A, member RAS oncogene family): involved in, ISO; IEA
- Scfd1 (Sec1 family domain containing 1): involved in, IEA; ISO

GO term: regulation of protein transport
Any process that modulates the frequency, rate or extent of the directed movement of a protein into, out of or within a cell, or between cells, by means of some agent such as a transporter or pore.
Identifier: GO:0051223
Parent terms: is a regulation of transport; is a regulation of establishment of protein localization
Regulates: regulates protein transport
Child terms with annotated genes: regulation of intracellular protein transport (163); regulation of Golgi to plasma membrane protein transport (12); regulation of protein secretion (339); positive regulation of protein transport (310); negative regulation of protein transport (151); regulation of exocytic insertion of neurotransmitter receptor to postsynaptic membrane (2); regulation of lipoprotein transport (6); regulation of retrograde protein transport, ER to cytosol (12); regulation of protein import (4); regulation of ubiquitin-dependent endocytosis (2)
